GO term: regulation of skeletal muscle contraction by regulation of release of sequestered calcium ion
Species: Gallus gallus
Database: Gene Ontology annotations
Description: Any process that modulates the frequency, rate or extent of skeletal muscle contraction via the regulation of the release of sequestered calcium ion by sarcoplasmic reticulum into cytosol. The sarcoplasmic reticulum is the endoplasmic reticulum of striated muscle, specialised for the sequestration of calcium ions that are released upon receipt of a signal relayed by the T tubules from the neuromuscular junction.
Identifier: GO:0014809
Parent terms: is a regulation of release of sequestered calcium ion into cytosol by sarcoplasmic reticulum; is a regulation of skeletal muscle contraction by calcium ion signaling
Child terms with annotated genes: positive regulation of skeletal muscle contraction by regulation of release of sequestered calcium ion (1)
Aspect: biological process
Evidence codes: IEA electronic annotation

Genes annotated directly (1):
- DMD (dystrophin): involved in, IEA

Further genes annotated to more specific terms (1):
GSTO2
